Disease: Charcot-Marie-Tooth disease type 2A2B
Species: Homo sapiens
Database: Rat Genome Database disease ontology annotations
Description: A Charcot-Marie-Tooth disease type 2 characterized by onset of peripheral neuropathy in the first years of life that has material basis in homozygous or compound heterozygous mutation in the MFN2 gene on chromosome 1p36.22.
Identifier: DOID:0111557
Synonyms: AR-CMT2, Ouvrier type; autosomal recessive Charcot-Marie-Tooth disease, Ouvrier type; axonal Charcot-Marie-Tooth disease, autosomal recessive, type 2A2B; axonal Charcot-Marie-Tooth disease, type 2A2B; CHARCOT-MARIE-TOOTH DISEASE, AXONAL, AUTOSOMAL RECESSIVE, TYPE 2A2B; CMT2A2B
Parent terms: is a autosomal recessive disease; is a Charcot-Marie-Tooth Disease Type 2A2
Evidence codes: IAGP association of genotype and phenotype

Genes annotated directly (1):
- MFN2 (mitofusin 2): IAGP from ClinVar; IAGP from OMIM; IAGP from ClinVar PMID:16043786; 8 more
